Organism: Aspergillus nidulans FGSC A4
Source: Gene Ontology annotations
Aspect: cellular component
Evidence codes: IBA biological aspect of ancestor; IEA electronic annotation

Genes annotated directly (2):
- pan2: part of, IBA; IEA
- pan3: part of, IBA; IEA

GO term: PAN complex
A complex that possesses poly(A)-specific ribonuclease activity; catalyzes the message-specific shortening of mRNA poly(A) tails. Contains at least two subunits, known as Pan2p and Pan3p in Saccharomyces.
Identifier: GO:0031251
Synonyms: poly(A) nuclease complex
Parent terms: is a exoribonuclease complex; part of cytoplasm
